Relations of Homo sapiens NAP1L5 in curated interaction databases, through Pathway Commons

NAP1L5 interacts with ABT1 (IntAct/BioGRID) [PMID 26186194, 28514442, 33961781]; ADM (BioGRID) [PMID 33961781]; ATF4 (IntAct/BioGRID) [PMID 32296183]; BAG3 (BioGRID) [PMID 23824909]; BAP1 (BioGRID) [PMID 34591877]; CCDC102A (IntAct/BioGRID) [PMID 26186194, 28514442, 33961781]; CEP126 (IntAct/BioGRID/HPRD) [PMID 16169070]; CERT1 (BioGRID) [PMID 22863883]; CLPB (IntAct/BioGRID) [PMID 28514442]; CMBL (BioGRID) [PMID 24981860]; DFFA (IntAct/BioGRID) [PMID 17353931]; EVL (IntAct/BioGRID) [PMID 26186194, 28514442, 33961781]; GRB2 (IntAct/BioGRID) [PMID 20936779]; H2BC11 (BioGRID) [PMID 24981860]; HAP1 (IntAct/BioGRID/HPRD) [PMID 16169070]; IFNA8 (BioGRID) [PMID 33961781]; IKBKG (IntAct/BioGRID) [PMID 20098747]; IQGAP1 (IntAct/BioGRID) [PMID 26186194, 28514442, 33961781]; KAT5 (IntAct/BioGRID/HPRD) [PMID 16169070]; LUC7L2 (IntAct/BioGRID/HPRD) [PMID 16169070]; MAGEH1 (IntAct/BioGRID/HPRD) [PMID 16169070]; MARK2 (IntAct/BioGRID) [PMID 26186194, 28514442]; MBLAC2 (BioGRID) [PMID 24981860]; MCCC1 (BioGRID) [PMID 24981860]; MCCC2 (BioGRID) [PMID 24981860].
NAP1L5 interacts with MOB2 (BioGRID) [PMID 24981860]; MTNR1A (IntAct/BioGRID) [PMID 26514267]; NAP1L1 (IntAct/BioGRID) [PMID 24981860, 26186194, 28514442, 33961781]; NAP1L2 (IntAct/BioGRID) [PMID 32296183]; NAP1L4 (IntAct/BioGRID) [PMID 24981860, 28514442]; NDEL1 (IntAct/BioGRID) [PMID 26186194, 28514442, 33961781]; NOL6 (IntAct/BioGRID) [PMID 26186194, 28514442, 33961781]; NOP16 (BioGRID) [PMID 24981860]; OSGEP (BioGRID) [PMID 24981860]; PDCD2L (IntAct/BioGRID) [PMID 26186194, 28514442, 33961781]; PTN (IntAct/BioGRID/HPRD) [PMID 16169070]; QPCT (BioGRID) [PMID 24981860]; RNF138 (IntAct/BioGRID) [PMID 26186194, 28514442, 33961781]; RPL6 (BioGRID) [PMID 24981860]; RPS2 (IntAct/BioGRID) [PMID 26186194, 28514442, 33961781]; RRP7A (IntAct/BioGRID) [PMID 26186194, 28514442, 33961781]; SKA1 (IntAct/BioGRID) [PMID 26186194, 28514442, 33961781]; SLX9 (BioGRID) [PMID 26186194]; SNRPB2 (IntAct/BioGRID) [PMID 32296183]; STK38L (BioGRID) [PMID 24981860]; SYCE2 (IntAct/BioGRID) [PMID 32296183]; TMEM97 (BioGRID) [PMID 33961781]; TPTE (BioGRID) [PMID 28675297]; TRA2A (BioGRID) [PMID 24981860]; TSPYL4 (IntAct/BioGRID) [PMID 24981860, 26186194, 28514442, 33961781].
NAP1L5 interacts with UBE2O (BioGRID) [PMID 34921745]; ZBTB21 (IntAct/BioGRID) [PMID 26186194, 28514442].